POU4F2 (POU class 4 homeobox 2)
Homo sapiens, ChEA3, ReMap ChIP-seq library

Content: genes near the strongest ChIP-seq peaks of the factor, merged over experiments

Putative targets (1453):
LINC01629, MT-TG, MT-ND3, MT-TR, MT-ND4L, MT-CO3, MT-ND4, MT-ATP6, MT-ATP8, MT-TK, MT-CO2, MT-TD, MT-TS1, MT-CO1, MT-TY, MT-TC, MT-TH, MT-TN, MT-TA, MT-TS2, MT-TW, MT-TL2, MT-ND5, MT-ND2, MT-TM,
MT-TQ, MT-TI, MT-ND1, MT-TL1, FBXL14, MT-RNR2, MT-TV, MT-ND6, MT-TE, MT-CYB, MT-RNR1, MT-TF, UBC, MT-TT, MT-TP, MIR5188, HEXIM1, ACADVL, MIR2277, DLG4, MIR324, RN7SL356P, DVL2, BBC3, PHF23,
RNU4-68P, MIR3190, MIR219A2, HEXIM2, GABARAP, LINC02387, CALM2, H2BC8, H2AC8, MRPL53, COA8, BAG5, H3C6, KLC1, TTC31, CCDC142, MOGS, FAM174B, TOB2, PHF5A, ACO2, MIR6737, VAT1, RND2, CRTC2,
DUSP6, CERCAM, PLEKHG2, DYRK1A, CREB3L4, NANOS2, MIR4754, MIR4530, RPS5, GREB1, MASTL, SLC39A1, YME1L1, TFAP4, ZFP36, ELP5, CXXC4, CCDC9, RNU6-927P, MYL6B, TAF13, MYL6, PBX3, ZNF837, GAS1,
PRRT2, RNU1-134P, WBP1, ZNF789, TMEM167B, CTDNEP1, MAZ, GAS1RR, ATP5MF, ATP5MF-PTCD1, PTCD1, IFI35, MARCHF6, POLR2G, PAGR1, NR2F1-AS1, DENND4B, H2BC11, H2AC11, CXXC4-AS1, LINC02265, MTA2, RN7SL2, TAF6L, MIR92B,
H1-3, LRRC30, GADD45A, INO80B-WBP1, MIR9-2, INO80B, TUT1, E2F6, MIR4522, WSB1, TMEM143, RPL27, SYNGR4, TUBA1A, CASC2, RNF225, RAB11FIP2, RPL36AL, MGAT2, PROSER1, GZF1, ZBTB3, MUC1, NHLRC3, GTF2F1,
OGDH, RNA5SP473, PNISR, SHISA7, TUBA1C, ZNF497, LINC02560, PLCD3, LINC01431, MVP, FBRS, CADPS, MIR6790, ZNF584, NR2F1, DNAJC5, ROM1, GTF2IRD1, STOML2, IRF4, EML3, IKZF4, LSM10, H4C5, H4C6,
HNRNPA1, CBX5, ACBD4, VCAN, TOB1-AS1, MIR941-2, URM1, CIC, MAP1B, TOB1, ZNF345, SUOX, MIR941-4, ADHFE1, GSK3A, RRS1, MIR941-5, RRS1-DT, FLYWCH2, H4C9, ZNF790, NUTM1, NOP10, ABHD10, MIEF1,
ERCC1, IGFLR1, VXN, KMT2B, TCERG1, RPS29, LRR1, U2AF1L4, PSENEN, MIR6885, LINC01348, PRR14, SRCAP, PPOX, RN7SL3, SCARNA2, RNU6-993P, RNU4-27P, PRMT2, ERF, STK40, ZNF57, FGFBP3, H4C7, FOSB,
CATSPERG, NEMF, NDEL1, MCHR1, NOTCH3, ATOSB, LIN37, GPR19, MIR2113, SOX4, PAQR9, LINC02453, RNU6-1234P, YIPF2, TIMM29, A1BG, SLC12A6, ESYT1, MYPOP, U2SURP, FLYWCH1, ZC3H10, USP21, JTB, PTCH1,
PAQR9-AS1, PRTG, PIGO, NXT1, A1BG-AS1, PAFAH2, CDK4, LPCAT4, ESYT2, SRSF10, ZNF77, MLH1, EPM2AIP1, MARCHF9, HSPA5, B4GALT3, DDIT4-AS1, DDIT4, RNU6-1043P, SEPTIN1, MED29, TMEM107, CIPC, H3C7, PSAP,
SNORD118, PAF1, CACYBP, ODAD1, FCHO1, LINC01995, H2BC7, WASL, LINC01964, RUNX1T1, MMP2, LINC02288, GDF15, H2AC7, ZFP14, MIR3189, BZW2, EMP3, CHMP1B, RNF222, CUL7, TAGLN3, SRSF2, ANKMY2, HAVCR2,
ITK, ZNF79, MIR636, ZNF48, RNU6-416P, RPL41, MRPS14, CCN2, CHMP1B-AS1, ZDHHC5, H2BC9, LINC00399, TBCC, B3GAT3, SNTG1, ZNF17, MFSD11, BICRAL, MEF2C-AS2, VEZF1, PALM2AKAP2, AGAP3, CSRP3, PKNOX1, ZNF394,
DDX47, ZKSCAN5, FIGN, CDK14, RHEBL1, HEY1, LINC01607, LINC01569, MYO1E, IRF2BPL, TRAPPC9, FAM81A, LBX2-AS1, BPNT2, FOS, WDR55, H3C4, ZSCAN22, LINC00404, RNU5E-6P, DYNLT4, BTBD19, C14orf93, MEX3C, RND1,
PPM1N, ID1, SCHIP1, CYP27B1, SOX1-OT, GAPVD1, MTX1, RANBP6, SLC27A5, TTC9C, ESRRA, MN1, HNRNPUL2-BSCL2, HNRNPUL2, BLOC1S4, LBX2, PPIA, BABAM1, TSEN2, EEF1AKMT3, BRD10, DNAAF2, UFC1, THBS3, MIR4665,
FUS, ZBTB45, KIF22, BORCS6, RN7SL83P, PDHB, TRIM46, RN7SKP219, PLK3, ELAVL2, RNU7-160P, PRR19, KRTCAP2, LRP2, NFASC, METTL1, RN7SL278P, METRN, ZNF548, LMOD2, TXNDC15, KLC4, RPL26, RAB5B, ANKLE1,
PDGFD, RNU6-1114P, TMUB1, EDEM3, NOVA2, KRABD2, OR52N4, MRPL2, RNU7-169P, NTMT2, PAFAH1B3, MIR3193, CNOT8, MIR6806, AKIP1, DBP, USHBP1, RN7SL525P, NDUFA11, PMEL, DENND2B, DND1, AP4M1, TRIM28, ANTKMT,
RNU7-38P, SCRN1, MCM7, MTIF3, SAP18, DAND5, MRFAP1L1, GATAD2B, RUNDC1, PTGES3L-AARSD1, PTGES3L, TMEM179B, SHC2, TMPO, LINC01854, RPS16, MYL11, VMAC, KAT7, FAM117A, CNPY4, RN7SL403P, CSPG5, ZBTB32, RNU6-307P,
SAC3D1, TMEFF2, RNU2-31P, TAF6, SUPT5H, MIR106B, MIR93, MIR25, TRIM9, CCDC78, HAGHL, CALM1, LINC02289, INTS10, MIR3940, RELL1, SNORA30, H2BC26, MIR4666A, COX8A, VAMP2, H2AC25, COPS6, FOXN2, LAPTM4A,
OVAAL, ZNF764, PIH1D1, ALDH16A1, RNA5SP84, FAXDC2, AFDN-DT, COLGALT2, MRPS27, PTCD2, RNU11, AFDN, STPG4, CDCA8, RNU6-576P, E2F3, AIRIM, UBQLN1, TMPO-AS1, C17orf75, TMEM181, ENPP7, MIR632, ZNF207, TBC1D10B,
CATSPERZ, RNA5SP479, CIMAP1D, SNX15, ZNF571, ATF4, GADD45B, QPCTL, HMGN3, SNRPD2, RNU1-62P, RNU2-62P, TRMT112, PRDX5, STN1, HMGN3-AS1, LINC01376, TYMS, KLHL24, SNORA63C, CREB3L2, TIAM1, TYMSOS, OR52N5, PSTPIP1,
ENTPD8, CHRNA4, ZNRF1, RNU6-45P, AKR1D1, MALAT1, C10orf143, SMARCC2, EFNA5, PPIL2, MIR6748, WTAP, RN7SL652P, LETM1, SRSF1, NDUFB8, WDR59, RNA5SP123, RAP2A, FASTK, MYBPC1, RNU6-393P, TAF12-DT, BFSP1, MIR378H,
RNU4-82P, LMCD1-AS1, HIF1AN, TAF12, LHFPL3-AS2, PSMB2, RRP1, NEK2, TMOD3, ZNF771, RN7SL97P, DSTN, VPS26A, CCDC61, RFX1, SPEM2, HSBP1, SLC35D4, KCNK6, H2BC12, HSPB6, SLC2A8, SPEM1, PROSER3, ISOC2,
LINC02436, ZNF524, RN7SL398P, CHRNA9, AP1AR, PEX39, MRPL24, ATP5MC3, ASXL3, BMF-AS1, H2AC12, LRRC53, TMEM223, MGAT3-AS1, ZSCAN25, EP300, SWSAP1, MIR4757, RN7SL754P, SDE2, TBCCD1, YIF1B, ARRDC3-AS1, SRGN, SNX31,
PTPN23, LCLAT1, MIR1281, ATF2, KMT2D, SALL2, SOD2-OT1, ZEB2-AS1, RN7SKP245, KIF11, ZBED8, MIR6514, CDON, LUC7L3, RN7SL693P, PER1, PSPN, RTKN, TSEN15, RNA5SP46, FBXL16, TNPO1, OSBPL1A, MIR3143, NEBL,
ADGRA1-AS1, RNU4ATAC18P, LINC02136, PCGF1, ZNF579, FANCG, MIR4638, TRIM41, MAT2B, MIR4738, EIF5B, SPSB4, PRCC, FIZ1, RERG-AS1, UNK, ZNF20, RN7SL573P, ACAT2, ARPC5L, ARL1, RN7SL153P, MIR933, LYSMD3, RNU6-1260P,
RPL17, ATP5PD, FUZ, METTL23, RPL17-C18orf32, PAH, PHIP, DNAJB11, H4C4, JMJD6, NDUFS3, CIAO3, PTPMT1, ZNF3, RPL35, CELF1, DNAJB1, CA11, MED25, RNU6-1299P, CDKN1B, RBX1, NFIA-AS1, ADGRV1, ATG4B,
MIR6795, RN7SL104P, MIR639, SNORD58B, NDUFS7, NSG1, GNG2, CRADD, ASF1B, MRGPRD, THAP4, TMEM102, WDR48, KHSRP, METTL3, ZNF155, MIR6807, SNORD58A, MIR6888, MBD3, RIC8B, GADD45GIP1, RNF187, TJP3, RNU6-1337P,
SEC31B, NR2F2, WDR7-OT1, RBM4, FOXB1, TRABD2A, TMSB10, ARRDC3, SAR1A, NALCN, CZIB, HARS2, RRP36, MED7, LINC01637, AGAP2, EIF3J, LINC02538, FEM1A, GDF5, CEP250, ZNF526, RN7SKP79, ZNF865, DEDD2,
EIF3J-DT, RN7SL1, MIR3119-2, UBE2T, TENT5B, YPEL4, NR2F2-AS1, H3-3B, ASCL1, SYF2, REV3L, TRAF3IP2-AS1, ATP8A1, SNORA20, KCTD2, ARID1A, FGF11, MIR1289-1, CSTB, VANGL2, LINC02140, BEND3, PPP1R3E, TXNDC11, RNA5SP430,
RNA5SP462, ATP5MJ, ZNHIT2, TM7SF2, NKTR, NOXA1, CLP1, CDK2, KANSL1L, NUDT15, ZEB2, HARS1, SNORD58C, RCBTB2, CLDN7, EXD3, GOLM1, CHRAC1, GTF3C2, TDRD9, ACSL1, GRIA4, MBLAC1, TCTN3, WDR5B,
RAB13, RNU6-362P, ZNF446, CCDC8, RNU6-1, APBA3, LINC01102, SP7, NDUFB7, MIR8053, MRPL34, SEC22C, THUMPD3-AS1, CHMP2A, CFAP20, RNU6-230P, EEF1G, SERTAD2, DISC1-IT1, RNU6-300P, RNU6-166P, HOMEZ, ARRB2, PDE6D, SEL1L,
LINC01831, TIMP2, IRF2BP2, SOX12, ILF2, ISG20L2, IBA57, SCML4, PSMB1, PLK4, MOB3B, MARVELD1, TBP, IBA57-DT, GPATCH2L, TUSC2, PSME2, DRC3, ERVK3-1, DPYSL5, SREK1, SNAPIN, TOM1L2, TMEM145, BCL2L2,
SETD5, RN7SL444P, NEFL, L3MBTL2, RAP1GDS1, CASKIN1, RN7SL499P, RNF31, METTL25B, ABCC10, MRPL54, RN7SL740P, ATP5PO, CRKL, PNMA8B, HBP1, OTUB1, SEC23IP, CUEDC1, NDUFS2, THOC1, RNU6-1068P, TSPAN3, ZNF625, ZNF625-ZNF20,
MCMBP, ANKRD40, FAM120A, SNORA29, TOP2A, THSD7A, MAVS, LINC00649, RHOB, MIR1539, TNFRSF19, CAMK2A, ZNF221, SUPT16H, EIF3K, SYT11, TMED4, C18orf32, RNU6-377P, GON4L, PPP1R12B, MIR575, FUT9, ZMYND8, PTCH2,
NFKBIZ, FLT3LG, CECR3, RNU4-2, RNU6-953P, UBE2M, MAP4K1, DMAC2, DERL1, DNAJC21, ADCK5, RFPL4B, RPTOR, ZNF689, MZF1-AS1, NHP2, COMETT, CHRNB1, DAAM1, CPSF4, LY86, ZMPSTE24, LIPA, IFIT5, RBM4B,
CDC50A, LGR4, PTK7, FAM120AOS, TBC1D31, PRMT1, GALK1, NAA50, COPS7B, LINC02118, XRCC5, KLHDC3, MIR7703, WDR45B, SSPN, NRDE2, LINC02487, SACS-AS1, E2F8, RNU5E-10P, MEA1, NSD2, PLCL1, PGD, AIFM3,
CHRNA1, CASC3, HYAL3, NAA80, BCL2L2-PABPN1, EXTL1, MLKL, SNHG5, MAD2L1BP, POLR3E, RNU6-677P, ZNF687, ADAMTS4, ATP6V1A, DCAKD, OR56B1, HYAL2, HYAL1, HDHD2, RNA5SP477, IDE, TCP1, MRPL18, MICOS13, NADK2,
RNU4-1, RN7SL390P, UBE2G1, TAF5, IGKV2D-40, DACH1, MRPL49, ZNF143, HSD11B1L, LDLRAD2, MIR130A, RNU2-3P, EMC9, GTPBP2, USP48, SOD2, LINC01567, ASXL2, ELAPOR1, MSL1, RNF223, RNU4-42P, TIAL1, PRPF38A, ST6GALNAC1,
FAU, MIR4803, RNA5SP41, DFFA, ORC1, DHRS2, PNMA8A, RNA5SP146, PEX14, PLEKHH1, DMTF1, TMTC2, KBTBD4, SHF, MPV17L2, TXNDC9, ERICH4, AGPAT4, CFAP276, RSPH1, RN7SL743P, RNU1-2, EP300-AS1, SNORD50B, SLC37A1,
RPL18, KCNK4, TMEM229B, LINC02525, MCHR2, CAPS, MLST8, WDR4, KIZ-AS1, CEP295NL, MIR7114, PEX2, SLC17A7, NDUFV3, KDELR1, APOLD1, EPB41, RN7SL101P, HMMR-AS1, RTN2, GNB1, NPAS4, MMP16, COX6A1, SAP30,
MCHR2-AS1, AKIRIN2, NUP88, WDR18, ARGLU1, ZNF324, LRRC25, SPHK2, CCDC140, MIR642A, TLCD1, RASSF1-AS1, NFE2, AURKB, APRG1, NEK8, GLUL, TCF7L2, LINC02240, GPRC5B, WWC2-AS1, NAIF1, SLC25A25, MPHOSPH10, IRF2BP1,
MCEE, ZNF782, RNU6-820P, SNORD42B, SNORD4A, SNORD42A, SNORD4B, COPZ1, H2AC21, H2AC20, BOLA1, PYCARD-AS1, PBX1, SMCO2, ZNF688, H2BC21, RPAIN, MIR129-1, UQCC6, CHTOP, METTL16, PIP5K1C, TDG, PYGL, TEAD3,
SMARCA4, SOX2, IFNK, ETNK1, RPL23A, PITRM1, IARS1, ABCA1, SNRPF, C1orf87, ZNF583, ZNF608, FAM216A, CDIN1, ZNF609, RNA5SP383, EFEMP1, RNA5SP233, ZNF613, FGD6, NR1D2, CETN3, MIR6800, PTOV1, SNX11,
TSPAN31, VEZT, MBLAC2, SCG2, C9orf153, RNU7-63P, ALKBH7, CLIC4, ZNF428, GPN3, CMBL, RN7SKP135, APTX, C18orf21, DNAJA1, PUS3, LINC00472, PTCRA, NHLH1, LINC01304, HSPBAP1, DDX25, LINC02324, SLC49A4, TRIM7,
ZBTB26, MIR7-3, KMT2A, MRPL4, ITIH5, HDGF, RAD1, PFDN1, TSFM, GANAB, KDM1B, RN7SKP264, RAB34, SIKE1, BSCL2, VESTAR, PTOV1-AS1, LIN28A, ARHGAP26, SLU7, SOX1, TPMT, SNORA84, DYRK3, ARRB1,
MAGOH, MIR3651, PTTG1, DHH, BHLHE41, RIOK3, DDX23, MIR1469, IRF9, L2HGDH, LINC00662, AFG3L2, USP49, TMEM88, LINC01220, PA2G4, TMEM170A, DMAC2L, RFX5, C12orf42, UQCR11, ADGRA1, IFRD2, MAGEF1, PNMA8C,
GALNTL5, EDRF1, C2orf72, LINC01778, MIR181B2, PAX3, LHX9, RNU2-43P, ERC1, NMT1, RN7SL408P, SHPK, RPL7L1, WFDC12, CTNS, NARF-IT1, INAFM1, MIR152, MIR3123, RN7SL382P, ZNF568, RAD52, FER1L6-AS1, GNG3, MADCAM1,
ZNF829, MSI1, LINC01250, FKBP14, ZBTB5, CDK5RAP3, GNB2, FAM162A, PSME1, ZNF582-DT, RNF34, GRIN2D, S100A13, MIR7-3HG, MED20, BRICD5, NAPB, RNU6-2, ANAPC5, TMEM259, ANKZF1, LINC01132, ATG9A, ZNF582, BYSL,
BCAT2, PLEKHA8, RPS27, SLC7A6OS, PRMT7, KRABD1, ZNF747, NLGN2, SKA3, GIPR, PECR, RSPH9, LZTR1, UBL7-DT, EIF2B4, SNX17, MRPL57, UBL7, NKIRAS1, ITSN1, PYCARD, DNAJC9, MRPS16, DNAJC9-AS1, MIR130B,
MIR181A2, SNAP29, RN7SKP69, FAM193B, C12orf57, RNU7-1, MIR5088, BRIX1, IRF3, SNX30, TMEM256, CCKAR, MDP1, CHMP4A, PPP1R12C, RAD23A, TMEM256-PLSCR3, RNU7-47P, PELP1, MRPL44, NARF-AS1, KAT2B, RN7SL392P, ACKR2, RHBDD1,
SNORA65, BECN2, PLPPR2, GDF11, RPL36, MED11, MIR301B, NDUFAB1, MIX23, CLDN11, OR52N1, METTL17, IFT57, VCP, RNU6-880P, HIGD1A, PI4KA, CYB5D1, REC8, C7orf33, LINC01479, RN7SL634P, GUK1, MIR181A2HG, ZNF132,
C6orf62, RNA5SP227, BORCS8, RNU4-49P, DYNC2I1, BCL2L12, RN7SL688P, TMEM169, RN7SL774P, NAA40, SPNS3, GJC2, C9orf72, PGP, RN7SL477P, UQCR10, HTT, ATP5MG, SLC25A42, CBX1, HTT-AS, RNU6-842P, LIMCH1, ORAI2, CD164,
TTLL3, MIR4749, IFIT1, ZMAT5, CRYZL1, RNU6-171P, SRGAP3-AS4, C1orf53, NUAK2, MIR561, RFXANK, LINC01077, KCNV1, GNAI1, AP3M2, NR2C2AP, MTHFD2, SLC25A21, ZNF184, NFIX, RN7SL8P, CENPP, MIR6780B, BORCS8-MEF2B, PCNA,
BTG1, SPN, GRN, PSMB4, TLX2, RASSF1, ARHGDIA, CA14, RPL12, CDS2, LRSAM1, TOMM34, SLC25A21-AS1, NOL8, FITM1, RN7SL870P, ZMYND10-AS1, PTPN6, RN7SL128P, TRAFD1, MIR4525, RN7SL75P, NDUFAF4, TLE3, NEBL-AS1,
ZNF136, INTS5, LINC01816, INO80, PLCH1-AS2, PGPEP1, CORO1C, RNU6-618P, KCTD3, CARS2, BAD, LINC00608, GPR151, ATG10, ADO, METTL24, PRKN, COPZ2, PI4KB, RNY1P10, TIPE1, ARL2BP, MEX3D, ZBTB18, RABGAP1,
MRPL58, TRPV1, SS18L2, GRIN3B, INVS, ISCA1, EPHA3, HNRNPA3, EPOR, KLHDC8A, MMS22L, PNP, RNU6-600P, PIP4P1, ST7-AS2, LINC00887, ACTN4, RNU6-1196P, RNU6-219P, KDM4A, CHN1, TZMP1, ERP44, GAST, ACTMAP,
SNRPA, S100A1, MIR4444-1, CATSPERH, MED24, VPS51, SNTG2, RNU7-81P, GGH, MYCNOS, KLHL22, MED15, MIRLET7C, LINC01519, XPNPEP1, POU3F1, POLR3G, NCAN, ING1, GPR157, PEX11B, B3GNT8, PRRC2B, INTS7, DTL,
AVPI1, DOK5, TM4SF1
